aa-861
Homo sapiens, DSigDB

Evidence: ChEMBL activity

Targets (11):
- ALDH1A1 (aldehyde dehydrogenase 1 family member A1): Potency 14125.4 nM; Potency 1778.3 nM
- BAZ2B (bromodomain adjacent to zinc finger domain 2B): Potency 39810.7 nM
- CBX1 (chromobox 1): Potency 31622.8 nM
- CYP2C19 (cytochrome P450 family 2 subfamily C member 19): Potency 5011.9 nM
- CYP2C9 (cytochrome P450 family 2 subfamily C member 9): Potency 5011.9 nM
- CYP2D6 (cytochrome P450 family 2 subfamily D member 6 (gene/pseudogene)): Potency 31622.8 nM
- CYP3A4 (cytochrome P450 family 3 subfamily A member 4): Potency 794.3 nM
- EHMT2 (euchromatic histone lysine methyltransferase 2): Potency 31622.8 nM; Potency 18887.6 nM; Potency 17782.8 nM
- KDM4A (lysine demethylase 4A): Potency 39810.7 nM
- MAPT (microtubule associated protein tau): Potency 19952.6 nM
- MPHOSPH8 (M-phase phosphoprotein 8): Potency 31622.8 nM
